# Succinic acidemia

Organism: Homo sapiens
Source: Enrichr library Rare Diseases AutoRIF Gene Lists
Set type: genes associated with a disease
Resource: https://amp.pharm.mssm.edu/geneshot/

Genes (18):
- NPAT (nuclear protein, coactivator of histone transcription)
- SGK3 (serum/glucocorticoid regulated kinase family member 3)
- MAP10 (microtubule associated protein 10)
- ADO (2-aminoethanethiol dioxygenase)
- SGK2 (serum/glucocorticoid regulated kinase 2)
- CBL (Cbl proto-oncogene)
- SLC13A2 (solute carrier family 13 member 2)
- ENDOU (endonuclease, poly(U) specific)
- SGK1 (serum/glucocorticoid regulated kinase 1)
- NHERF2 (NHERF family PDZ scaffold protein 2)
- C3 (complement C3)
- C6 (complement C6)
- POLE (DNA polymerase epsilon, catalytic subunit)
- HIF1A (hypoxia inducible factor 1 subunit alpha)
- CA2 (carbonic anhydrase 2)
- MRI1 (methylthioribose-1-phosphate isomerase 1)
- CIC (capicua transcriptional repressor)
- GCDH (glutaryl-CoA dehydrogenase)
